# superior cervical ganglion

Organism: Danio rerio
Source: Alliance of Genome Resources curated wild-type expression
Aspect: zebrafish anatomy

Trunk ganglion which is bilaterally paired and located at the anterior end of the sympathetic ganglion chain.

Genes expressed here (9):
- elavl3 (ELAV like RNA binding protein 3): (Hatching:Long-pec, RNA in situ) PMID:17008447; (Larval:Protruding-mouth, RNA in situ) PMID:17008447; 2 more
- dbh (dopamine beta-hydroxylase (dopamine beta-monooxygenase)): (Larval:Day 5, RNA in situ) PMID:28394883; (Larval:Protruding-mouth, RNA in situ) PMID:17008447; 7 more
- tfap2a (transcription factor AP-2 alpha): (Hatching:Long-pec, RNA in situ) PMID:17008447; (Larval:Protruding-mouth, RNA in situ) PMID:17008447
- th (tyrosine hydroxylase): (Larval:Protruding-mouth, RNA in situ) PMID:23667588; (Larval:Protruding-mouth, RNA in situ) PMID:17008447; 9 more
- hand2 (heart and neural crest derivatives expressed 2): (Larval:Protruding-mouth, RNA in situ) PMID:17008447; (Hatching:Long-pec, RNA in situ) PMID:17008447
- phox2bb (paired like homeobox 2Bb): (Pharyngula:Prim-25, RNA in situ) PMID:23754957; (Larval:Protruding-mouth, RNA in situ) PMID:23754957; 4 more
- gata2a (GATA binding protein 2a): (Larval:Protruding-mouth, RNA in situ) PMID:17008447; (Hatching:Long-pec, RNA in situ) PMID:17008447
- phox2a (paired like homeobox 2A): (Larval:Protruding-mouth, RNA in situ) PMID:17008447; (Larval:Day 4, RNA in situ) PMID:23754957; 1 more
- ascl1a (achaete-scute family bHLH transcription factor 1a): (Larval:Protruding-mouth, RNA in situ) PMID:17008447; (Larval:Protruding-mouth, RNA in situ) PMID:23754957; 2 more

Identifier: ZFA:0001572
Synonyms: superior sympathetic cervical ganglion
Parent terms: is a trunk ganglion; part of sympathetic nervous system
